Set: CHiP SUZ12-18555785
Species: Mus musculus
Database: Enrichr library ESCAPE
Study: PMID:18555785
Set type: gene sets from embryonic stem cell studies: binding targets, perturbation responses, interactions and screen hits
Resource: http://www.maayanlab.net/ESCAPE/

Genes (1058):
2510009E07Rik, 40240, 40424, Grp, 5730410E15RIK, 6330500D04RIK, 9130008F23Rik, 9130019P16Rik, 9430077A04Rik, A830073O21Rik, AB041803, Dcc, Abhd6, Ablim3, Abtb2, Ache, Acvrl1, Adamts15, Adamts16, Adamts17, Adamts18, Adamts19, Adamts20, Adamts5, Adamts7,
Adarb1, Adarb2, Adcy7, Adcy8, Adcy9, Adcyap1r1, Adgrb1, Adgrb2, Adgrg6, Adora1, Adora2a, Adra1b, Adra2a, Adra2b, Adra2c, Adrb1, Afap1l1, Aff2, Agap2, AI314180, AI427122, AI427515, AI593442, AI836003, Ajm1,
Ak5, Alox12, Alx3, Alx4, Amer2, Amfr, Ankrd33b, Ano10, Antxr1, Apba1, Apba2, Apln, Aqp5, Ar, Arfgef3, Arg2, Arhgap20, Arhgap10, Arhgap6, Arl4c, Arsb, Arsi, Arx, Asb13, Ascl1,
Ascl2, Asic2, Bnc1, Astn2, Atf3, Atoh1, Atoh8, Atp12a, Atp1a3, Atp2b3, Atp6v1c2, Atp8b1, Atxn1, AU042651, Avp, Avpr1a, AW049604, AW146242, AW544981, AW548124, B3gat2, B4galnt1, Bach2, Bahd1, Barhl2, BC004044,
BC004853, BC021891, BC029169, BC030476, BC030477, BC030500, BC049816, BC052055, BC052328, BC061194, BC062109, Bcan, Bcl11a, Bcl11b, Bcl2, Bcorl1, Bhlha9, Bhlhe22, Bhlhe23, Bmi1, Bmp2, Bmp3, Bmp8b, Bmper, Boc,
Boll, Brinp2, C130074G19Rik, C1ql1, C1ql2, C1ql3, Ca10, Ca7, Ca8, Cachd1, Cacna1e, Cacna2d2, Cacnb2, Cacnb4, Cacng4, Cadm2, Cadps, Cadps2, Calb1, Caln1, Camk2b, Camk2d, Camk4, Cap2, Card10,
Casp8, Cav1, Cavin1, Cavin3, Cbln1, Cbln4, Cbx4, Cbx8, Ccdc177, Ccn1, Ccno, Cd302, Cd44, Cd72, Cdc42ep1, Cdc50b, Cdh13, Cdh20, Cdh22, Cdh4, Cdh6, Cdh8, Cdk5r2, Celsr2, Cgas,
Chl1, Chrd, Chrdl2, Chrm3, Chst15, Chst2, Chsy3, Cited4, Clcf1, Cldn5, Clec14a, Clmp, Cmtm8, Cnih3, Cnksr2, Cnnm1, Coch, Col12a1, Col13a1, Col14a1, Col19a1, Col25a1, Col26a1, Col2a1, Col4a1,
Col4a2, Col9a3, Colgalt2, Corin, Cpeb2, Cpne7, Crabp1, Creg2, Crim1, Crlf1, Csf1, Csgalnact1, Csmd1, Ctif, Ctnnd2, Cxcl12, Cxcl14, Cxcl16, Cxcr4, Cxxc4, Cyp24a1, Cyp26a1, D11BWG0517E, D630044L22Rik, D930020B18Rik,
Daam2, Dbx1, Dcaf12l1, Dcdc2a, Dclk3, Des, Dgat2, Dgki, Dhh, Dhrs3, Hrh2, Dipk1c, Disc1, Dkk1, Dkk2, Dlgap2, Dlk1, Dll4, Dlx1, Dlx2, Dlx3, Dlx4, Dlx5, Dmbx1, Dmrt2,
Dmrt3, Dmrta1, Dmrta2, Dnai3, Doc2b, Dpp10, Dpp6, Drd4, Drd5, Dscaml1, Dtx1, Dtx4, Duox2, Duoxa1, Dusp26, Dusp4, Dusp7, Ebf1, Ecel1, Edaradd, Edil3, Edn1, Edn3, Ednrb, Eepd1,
Efhd1, Efna5, Efnb2, Efr3b, Egfr, Egln3, Egr3, Eid1, Eif4e3, Eif5a2, Elfn1, Elovl4, Emilin2, Emilin3, Emx1, En1, En2, Enox1, Enpp1, Epas1, Hlf, Nbl1, Epha3, Epha6, Epha7, Ephb1,
Ephx4, Esr2, Esx1, Eva1c, Evx1, Evx2, Exoc3l2, Extl1, Eya4, Fa2h, Fam110c, Fam131b, Fam163a, Fam181b, Fam184b, Fam78b, Fat4, Faxc, Fbn1, Fbn2, Fbxo32, Fezf2, Ffar4, Fgf12, Fgf20,
Fgf3, Fgf5, Fgf8, Fgfr3, Fhdc1, Fhl2, Fibcd1, Fli1, Flrt2, Flt3, Fosl2, Foxa1, Foxa2, Foxb2, Foxd1, Foxd3, Foxe3, Foxf1, Foxf2, Foxg1, Foxl1, Foxo6, Foxp2, Foxq1, Fras1,
Frmd3, Frmd4b, Frzb, Fst, Fut4, Fzd2, Gab1, Gab2, Gabbr2, Gabra1, Gabra4, Gabra5, Gabrb2, Gabrd, Gabrg3, Gad1, Gad2, Galnt12, Galnt13, Galnt16, Galnt17, Galnt18, Galr1, Gas1, Gata5,
Gata6, Gatm, Gdf10, Gdf6, Gdf7, Gdnf, Gdpd5, Gfra1, Ghr, Ghsr, Gipc3, Gjb2, Gjb6, Gjc1, Gjd2, Gldn, Glis3, Gm5089, Gm5878, Gm7276, Gnao1, Gng12, Gng4, Golim4, Gpc1,
Gpc5, Gpr139, Gpr150, Gpr156, Gpr158, Gpr176, Gpr26, Gpr27, Gpr37, Gpr50, Gpr6, Gpr88, Grb10, Grb14, Grem1, Grhl2, Gria4, Grid1, Grid2, Grid2ip, Grik1, Grik3, Grin2a, Grin2c, Grm3,
Grm7, Grm8, Gsc, Gsx1, Gsx2, Gucy1b1, Gucy2e, Gypc, H2-T3, Hand1, Hand2, Hcn1, Hdgfl3, Helt, Hes5, Heyl, Hic1, Hivep2, Hlx, Hmga2, Hmgn3, Hmx3, Homer2, Hoxa1, Hoxa10,
Hoxa13, Hoxa2, Hoxa3, Hoxa4, Hoxa5, Hoxa7, Hoxa9, Hoxb1, Hoxb3, Hoxb4, Hoxb6, Hoxb7, Hoxc11, Hoxc12, Hoxc13, Hoxc8, Hoxc9, Hoxd1, Hoxd12, Hoxd13, Hoxd3, Hpcal1, Hpse, Hr, Hrh1,
Hrh3, Hs3st3a1, Hs3st6, Hs6st3, Htr1a, Htr6, Htr7, Htra1, Id4, Ier5, Igdcc4, Igf2, Igfbp3, Igfbp5, Igsf21, Ihh, Ikzf1, Ikzf3, Il4ra, Insm2, Insrr, Iqsec3, Irf5, Irs1, Irs4,
Irx1, Irx2, Irx3, Irx4, Irx5, Irx6, Itga11, Itpka, Itpkb, Itpripl2, Jph3, Jph4, Kcna1, Kcna2, Kcna3, Kcna5, Kcna6, Kcnb1, Kcnc2, Kcnc4, Kcnd3, Kcnf1, Kcnh5, Kcnip1, Kcnj3,
Kcnj4, Kcnj8, Kcnk1, Kcnk12, Kcnk13, Kcnk2, Kcnk3, Kcnk4, Kcnk6, Kcnk9, Kcnmb4, Kcnq1, Kcnq4, Kcnq5, Kcnv1, Kcp, Kctd1, Kctd8, Kif12, Kif26b, Kirrel3, Klhl40, Kndc1, Krt19, L3mbtl4,
Lamp5, Larp1b, Lbh, Lbx1, Lepr, Lgi2, Lgr5, LHFP, Lhfpl3, Lhx1, Lhx2, Lhx5, Lhx8, Lhx9, Limch1, Lin7a, Lipg, Tbx1, Lkaaear1, Lmx1b, LOC545291, LOC625638, Lonrf3, Lox, Loxl1,
Loxl2, Lpar3, Lrat, Lrrc3b, Lrrn1, Ltb4r2, Ltbp2, Ly6h, Lyl1, Lyn, Lypd1, Lypd6b, Mab21l1, Maf, Mafb, Man1a, Man1a2, Map6, Ebf3, Mark1, Mcidas, Mcoln2, Mcub, Mdga1, Mdga2,
Mecom, Mesp1, Mfap3l, Mfhas1, Mfsd2a, Mfsd6, Mmp15, Mn1, Mnx1, Mogat1, Moxd1, Mroh5, Msc, Msx1, Msx2, Msx3, Mtarc1, Myo5b, Myod1, Myrip, N28178, Nab1, Nags, Nalf2, Ndnf,
Nefl, Negr1, Nell1, Nell2, Nes, Neto1, Neurog1, Neurog3, Nexn, Nfatc1, Nfia, Ngef, Ngf, Nhs, Nin, Nkd1, Nkx1-2, Nkx2-2, Nkx2-3, Nkx2-4, Nkx2-9, Nkx3-1, Nkx3-2, Nkx6-1, Nkx6-2,
Nlgn1, Nlrp6, Nmbr, Nmnat2, Nog, Notum, Npas2, Nphs2, Npnt, Nppc, Npr1, Npr3, Nptx1, Nptx2, Nr2e1, Nr2f2, Nr4a2, Nr4a3, Nrcam, Nrn1, Nrp1, Nrp2, Nrxn2, Ntn1, Ntn3,
Ntng1, Ntrk3, Ntsr1, Ntsr2, Nxf2, Obi1, Ocln, Olig1, Olig2, Olig3, Onecut1, Onecut2, Onecut3, Oprd1, Id3, Osbp2, Osbpl6, Osr1, Osr2, OTTMUSG00000006683, Otx1, Otx2, Ovol1, Ovol2, Oxtr,
P2rx2, Panx2, Pag1, Paqr4, Paqr9, Parp8, Parva, Pax3, Pcdh17, Pcdh18, Pcdh7, Pcdh8, Pcdha11, Pcdhac2, Pcdhb19, Pcdhga10, Pcdhga6, Pcdhga9, Pcdhgb7, Pcsk9, Pde10a, Pde3a, Pde3b, Pde5a, Pde8a,
Pdlim2, Pdx1, Pear1, Peg10, Peg12, Peli2, Penk, Pgm5, Phlda2, Phldb2, Phox2a, Phox2b, Pianp, Pigz, Pitpnm1, Pitpnm3, Pitx2, Pitx3, Pkdrej, Pknox2, Pkp1, Plagl1, Plbd1, Plcd1, Plcl2,
Plcxd3, Plekho1, Plk2, Plppr1, Plppr4, Plppr5, Ccn3, Plxna2, Plxna4, Plxnc1, Podn, Podxl, Podxl2, Rbp4, Popdc1, Popdc3, Pou3f4, Pou4f1, Pou4f2, Pou4f3, Ppm1h, Ppm1l, Ppp1r14c, Ppp1r1b, Ppp1r9b,
Ppp2r2b, Ppp3cc, Prdm13, Prdm6, Mbp, Prickle1, Prkar2a, Prkch, Prkd1, Prkg2, Prmt8, Prok2, Prom1, Prox1, Prph, Prr16, Prr5l, Prrx1, Prrx2, Psmb9, Ptf1a, Ptger2, Ptger3, Ptgfr, Pth1r,
Pthlh, Ptpn14, Ptpn18, Ptpn5, Ptprm, Ptprt, Pxdc1, Pmp22, Qrfpr, Rab20, Rai1, Rasef, Rasgrf1, Rassf2, Rbfox1, Rbm24, Rcsd1, Reln, Rem1, Ret, Rfx4, Rgl1, Rgl3, Rgma, Rgs10,
Rgs2, Rgs6, Rgs7bp, Rin3, Rnf150, Rnf152, Ror2, Ror1, Rorb, Rprm, Rprml, Rrad, Rspo1, Rtl5, Rtn4r, Rtn4rl1, Rxfp3, Rxrg, Ryr2, Samd4, Samd5, Satb1, Scarf2, Scn1b, Scn5a, Selenoo,
Sema5a, Sema6a, Sema6d, Sema7a, Serf1, Serinc2, Serpine2, Sertad4, Sertm1, Sez6, Sfmbt2, Sfrp5, Sgpp1, Sgpp2, Shc4, Shh, Shisa3, Shtn1, Siah2, Sidt1, Sim2, Six1, Six2, Skida1, Slc16a11,
Slc16a2, Slc16a9, Slc18a2, Slc1a2, Slc1a6, Slc22a21, Slc22a3, Gda, Slc25a21, Slc26a4, Slc2a13, Slc30a10, Slc30a3, Slc30a4, Slc35d3, Slc35f1, Slc38a3, Slc39a8, Slc41a2, Slc44a5, Slc4a4, Slc5a1, Slc5a8, Slc6a20a, Slc7a10,
Slc7a14, Slc7a2, Slc7a8, Slc9a2, Slco3a1, Slit1, Slit3, Slitrk3, Slitrk5, Smad6, Smad9, Smoc2, Smo, Snai2, Snap91, Sncaip, Sncb, Sned1, Snn, Snph, Sntb1, Sorcs2, Sowahb, Sox1, Sox18,
Sox1ot, Sox3, Sox30, Sox4, Sox7, Sox9, Sp9, Spats2l, Spock2, Spock3, Spon1, Spsb4, Srd5a2, Srms, Ssbp2, Sstr4, Sstr5, St3gal1, St8sia2, Stc2, Stk39, Stx17, Stxbp5, Stxbp6, Susd3,
Svep1, Syn2, Synm, Syt10, Syt12, Syt13, Syt2, T, Tac1, Tacr3, Tacstd2, Tap2, Tbx15, Tbx18, Tbx20, Tbx21, Tcf21, Tdrd6, Tesc, Tfap2e, Tgfb2, Tgfbr2, Tgfbr3, Thbd, Them7,
Thpo, Thsd7b, Tlcd4, Tll1, Tll2, Tlx1, Tlx2, Tlx3, Tmcc3, Tmem108, Tmem114, Tmem132d, Tmem158, Tmem163, Tmem178, Tmem200a, Tmem229a, Tmem26, Tmem54, Tmem59l, Tmprss2, Tmtc1, Tnfaip2, Tnfaip8l3, Tnfrsf11a,
Tnfrsf21, Tnfsf11, Tnxb, Tox3, Tpm1, Traf4, Traf5, Tram1l1, Trib2, Tril, Trim58, Trim62, Trpc4, Trpc5, Trpc6, Trpv4, Tshz1, Tshz3, Tspan12, Ttc22, Ubash3b, Ucp1, Unc5b, Unc5c, Unc5d,
Uncx, Ust, Vash2, Vav3, Vgll2, Vldlr, Vstm2b, Vstm4, Vsx2, Wnk2, Wnk4, Wnt1, Wnt10a, Wnt2b, Wnt6, Wnt7a, Wnt9b, Zbtb16, Zbtb7b, Zc3hav1, Zdhhc14, Zfhx4, Zfp467, Zfp469, Zfp536,
Zfp711, Zfpm1, Zic1, Zic2, Znrf4
